Organism: Rattus norvegicus
Source: Alliance of Genome Resources disease annotations
Evidence codes: IEA electronic annotation

Associated genes (1):
- Pex13 (peroxisomal biogenesis factor 13): implicated via orthology, IEA based on PEX13 (Hsa)

Disease: peroxisome biogenesis disorder 11B
A peroxisomal biogenesis disorder that is characterized by the overlapping phenotypes of neonatal adrenoleukodystrophy and infantile Refsum disease and that has material basis in homozygous mutation in the PEX13 gene on chromosome 2p15.
Identifier: DOID:0081439
Synonyms: PBD11B
Parent terms: is a autosomal recessive disease; is a peroxisomal biogenesis disorder
